Organism: Gallus gallus
Source: Gene Ontology annotations
Aspect: biological process
Further genes annotated only to more specific terms: 548
Evidence codes: IBA biological aspect of ancestor; IEA electronic annotation

Genes annotated directly (1):
- MPP5 (membrane palmitoylated protein 5): involved in, IBA; IEA

Genes annotated directly: involved in, IEA (4):
FAT4 LOC107056377 PTF1A SIX5

GO term: generation of neurons
The process in which nerve cells are generated. This includes the production of neuroblasts and their differentiation into neurons.
Identifier: GO:0048699
Synonyms: neuron generation
Parent terms: is a neurogenesis
Child terms with annotated genes: neuron migration (40); neuroblast proliferation (10); neuroblast differentiation (1); forebrain generation of neurons (21); neuron differentiation (517)
